# positive regulation of feeding behavior

Organism: Xenopus tropicalis
Source: Gene Ontology annotations
Aspect: biological process
Evidence codes: IBA biological aspect of ancestor; ISS sequence or structural similarity

Any process that activates or increases the frequency, rate or extent of feeding behavior.

Genes annotated directly (3):
- agrp (agouti related neuropeptide): involved in, IBA
- cfap20 (cilia and flagella associated protein 20): acts upstream of or within, ISS
- insl5 (insulin like 5): involved in, IBA

Identifier: GO:2000253
Synonyms: positive regulation of behavioral response to food; positive regulation of behavioural response to food; positive regulation of feeding behaviour
Parent terms: is a positive regulation of behavior; is a regulation of feeding behavior
Regulates: positively regulates feeding behavior
